GO term: xylosyltransferase activity
Species: Dictyostelium discoideum
Database: Gene Ontology annotations
Description: Catalysis of the transfer of a xylosyl group to an acceptor molecule, typically another carbohydrate or a lipid.
Identifier: GO:0042285
Parent terms: is a pentosyltransferase activity
Child terms with annotated genes: UDP-xylosyltransferase activity (3)
Aspect: molecular function
Evidence codes: IBA biological aspect of ancestor

Genes annotated directly: enables, IBA (4):
gnt14, gnt12, gnt15, gnt13

Further genes annotated to more specific terms (3):
- gnt10 (GlcNAc transferase)
- gnt11 (GlcNAc transferase)
- gnt9 (GlcNAc transferase)
